Organism: Saccharomyces cerevisiae S288C
Source: Saccharomyces Genome Database phenotype annotations

Genes whose perturbation gives this phenotype (258):
- ADD37: null, homozygous diploid, systematic mutation set PMID:11470404
- AIM44: null, homozygous diploid, systematic mutation set PMID:11470404
- AIT1 (Ait1p): null, homozygous diploid, systematic mutation set PMID:11470404
- ALK2: null, homozygous diploid, systematic mutation set PMID:11470404
- ALY2: null, homozygous diploid, systematic mutation set PMID:11470404
- ANK1: null, homozygous diploid, systematic mutation set PMID:11470404
- ANY1: null, homozygous diploid, systematic mutation set PMID:11470404
- API2: null, homozygous diploid, systematic mutation set PMID:11470404
- AQY1: null, classical genetics, spore fitness appears normal in the native wine strain UCD932 PMID:16553841
- ATG33: null, homozygous diploid, systematic mutation set PMID:11470404
- ATG39: null, homozygous diploid, systematic mutation set PMID:11470404
- ATG45: null, homozygous diploid, systematic mutation set PMID:11470404
- AZR1: null, homozygous diploid, systematic mutation set PMID:11470404
- BIL2: null, homozygous diploid, systematic mutation set PMID:11470404
- BNR1 (formin BNR1): null, homozygous diploid, systematic mutation set PMID:11470404
- BRE2: null, homozygous diploid, systematic mutation set PMID:11470404
- CCC1: null, homozygous diploid, systematic mutation set PMID:11470404
- CIM1: null, homozygous diploid, systematic mutation set PMID:11470404
- CLD1: null, homozygous diploid, systematic mutation set PMID:11470404
- CLG1 (Clg1p): null, homozygous diploid, systematic mutation set PMID:11470404
- CNM1: null, homozygous diploid, systematic mutation set PMID:11470404
- CRR1: null, homozygous diploid, systematic mutation set PMID:11470404
- CSR1: null, homozygous diploid, systematic mutation set PMID:11470404
- CUE4: null, homozygous diploid, systematic mutation set PMID:11470404
- CUZ1: null, homozygous diploid, systematic mutation set PMID:11470404
- DAS1: null, homozygous diploid, systematic mutation set PMID:11470404
- DBF20: null, homozygous diploid, systematic mutation set PMID:11470404
- DBP1: null, homozygous diploid, systematic mutation set PMID:11470404
- DCV1: null, homozygous diploid, systematic mutation set PMID:11470404
- DGR2 (Dgr2p): null, homozygous diploid, systematic mutation set PMID:11470404
- DIF1: null, homozygous diploid, systematic mutation set PMID:11470404
- DIG2: null, homozygous diploid, systematic mutation set PMID:11470404
- DIN7: null, homozygous diploid, systematic mutation set PMID:11470404
- DMA1: null, homozygous diploid, systematic mutation set PMID:11470404
- DMA2: null, homozygous diploid, systematic mutation set PMID:11470404
- DON1: null, homozygous diploid, systematic mutation set PMID:11470404
- DTR1: null, homozygous diploid, systematic mutation set PMID:11470404
- EDC2 (Edc2p): null, homozygous diploid, systematic mutation set PMID:11470404
- ENV11: null, homozygous diploid, systematic mutation set PMID:11470404
- EOS1: null, homozygous diploid, systematic mutation set PMID:11470404
- FAR10: null, homozygous diploid, systematic mutation set PMID:11470404
- FHN1 (Fhn1p): null, homozygous diploid, systematic mutation set PMID:11470404
- FMP10: null, homozygous diploid, systematic mutation set PMID:11470404
- FPR1: null, homozygous diploid PMID:1705713
- FYV1: null, homozygous diploid, systematic mutation set PMID:11470404
- GAS4: null, homozygous diploid, systematic mutation set PMID:11470404
- GAT3: null, homozygous diploid, systematic mutation set PMID:11470404
- GAT4: null, homozygous diploid, systematic mutation set PMID:11470404
- GDE1: null, homozygous diploid, systematic mutation set PMID:11470404
- GIS1: null, homozygous diploid, systematic mutation set PMID:11470404
- GMC1 (putative oxidoreductase): null, homozygous diploid, systematic mutation set PMID:11470404
- GMC2: null, homozygous diploid, systematic mutation set PMID:11470404
- HEF3: null, homozygous diploid, systematic mutation set PMID:11470404
- HIM1: null, homozygous diploid, systematic mutation set PMID:11470404
- HIT1: null, homozygous diploid, systematic mutation set PMID:11470404
- HMS1: null, homozygous diploid, systematic mutation set PMID:11470404
- HOT1: null, homozygous diploid, systematic mutation set PMID:11470404
- HRK1: null, homozygous diploid, systematic mutation set PMID:11470404
- HST4: null, homozygous diploid, systematic mutation set PMID:11470404
- HUL4: null, homozygous diploid, systematic mutation set PMID:11470404
- HUL5 (ubiquitin-ubiquitin ligase HUL5): null, homozygous diploid, systematic mutation set PMID:11470404
- ICT1: null, homozygous diploid, systematic mutation set PMID:11470404
- INP1: null, homozygous diploid, systematic mutation set PMID:11470404
- IRC10 (Irc10p): null, homozygous diploid, systematic mutation set PMID:11470404
- IRC18: null, homozygous diploid, systematic mutation set PMID:11470404
- IRS4: null, homozygous diploid, systematic mutation set PMID:11470404
- ISC10: null, homozygous diploid, systematic mutation set PMID:11470404
- JHD2: null, homozygous diploid, systematic mutation set PMID:11470404
- JJJ2: null, homozygous diploid, systematic mutation set PMID:11470404
- JLP1: null, homozygous diploid, systematic mutation set PMID:11470404
- KEL2 (Kel2p): null, homozygous diploid, systematic mutation set PMID:11470404
- KIN2: null, homozygous diploid, systematic mutation set PMID:11470404
- KIN4: null, homozygous diploid, systematic mutation set PMID:11470404
- LAA2: null, homozygous diploid, systematic mutation set PMID:11470404
- LAG1: null, homozygous diploid, systematic mutation set PMID:11470404
- LAM6: null, homozygous diploid, systematic mutation set PMID:11470404
- LDM1: null, homozygous diploid, systematic mutation set PMID:11470404
- LDO16: null, homozygous diploid, systematic mutation set PMID:11470404
- LDO45: null, homozygous diploid, systematic mutation set PMID:11470404
- LDS1: null, homozygous diploid, systematic mutation set PMID:11470404
- LDS2: null, homozygous diploid, systematic mutation set PMID:11470404
- LIH1: null, homozygous diploid, systematic mutation set PMID:11470404
- LOH1: null, homozygous diploid, systematic mutation set PMID:11470404
- LUG1: null, homozygous diploid, systematic mutation set PMID:11470404
- MCH1: null, homozygous diploid, systematic mutation set PMID:11470404
- MCH2: null, homozygous diploid, systematic mutation set PMID:11470404
- MCO32: null, homozygous diploid, systematic mutation set PMID:11470404
- MCY1 (putative cysteine synthase): null, homozygous diploid, systematic mutation set PMID:11470404
- MDM30: null, homozygous diploid, systematic mutation set PMID:11470404
- MFG1: null, homozygous diploid, systematic mutation set PMID:11470404
- MGR1 (Mgr1p): null, homozygous diploid, systematic mutation set PMID:11470404
- MIL1: null, homozygous diploid, systematic mutation set PMID:11470404
- MIP6: null, homozygous diploid, systematic mutation set PMID:11470404
- MLG1: null, homozygous diploid, systematic mutation set PMID:11470404
- MLH3: null, homozygous diploid, systematic mutation set PMID:11470404
- MLO1: null, homozygous diploid, systematic mutation set PMID:11470404
- MLO50: null, homozygous diploid, systematic mutation set PMID:11470404
- MNE1: null, homozygous diploid, systematic mutation set PMID:11470404
- MRK1: null, homozygous diploid, systematic mutation set PMID:11470404
- MRL1: null, homozygous diploid, systematic mutation set PMID:11470404
- MRN1: null, homozygous diploid, systematic mutation set PMID:11470404
- MSI1: null, homozygous diploid, systematic mutation set PMID:11470404
- MUM3: null, homozygous diploid, systematic mutation set PMID:11470404
- MUS81: null, homozygous diploid, systematic mutation set PMID:11470404
- NCS6: null, homozygous diploid, systematic mutation set PMID:11470404
- NEJ1: null, homozygous diploid, systematic mutation set PMID:11470404
- NKP1: null, homozygous diploid, systematic mutation set PMID:11470404
- NMA111: null, homozygous diploid, systematic mutation set PMID:11470404
- NPP2: null, homozygous diploid, systematic mutation set PMID:11470404
- ORM1: null, homozygous diploid, systematic mutation set PMID:11470404
- OSI1: null, homozygous diploid, systematic mutation set PMID:11470404
- OSW1: null, homozygous diploid, systematic mutation set PMID:11470404
- OSW2 (Osw2p): null, homozygous diploid, systematic mutation set PMID:11470404
- OSW7: null, homozygous diploid, systematic mutation set PMID:11470404
- PCD1: null, homozygous diploid, systematic mutation set PMID:11470404
- PEF1: null, homozygous diploid, systematic mutation set PMID:11470404
- PES4: null, homozygous diploid, systematic mutation set PMID:11470404
- PET18: null, homozygous diploid, systematic mutation set PMID:11470404
- PEX22: null, homozygous diploid, systematic mutation set PMID:11470404
- PEX28: null, homozygous diploid, systematic mutation set PMID:11470404
- PHO92: null, homozygous diploid, systematic mutation set PMID:11470404
- PKP1: null, homozygous diploid, systematic mutation set PMID:11470404
- PLP1: null, homozygous diploid, systematic mutation set PMID:11470404
- POM34 (Pom34p): null, homozygous diploid, systematic mutation set PMID:11470404
- PRD1: null, homozygous diploid, systematic mutation set PMID:11470404
- PRM2: null, homozygous diploid, systematic mutation set PMID:11470404
- PRM3: null, homozygous diploid, systematic mutation set PMID:11470404
- PRM6: null, homozygous diploid, systematic mutation set PMID:11470404
- PRR2: null, homozygous diploid, systematic mutation set PMID:11470404
- PSP2: null, homozygous diploid, systematic mutation set PMID:11470404
- RAD1: null, homozygous diploid PMID:6368317
- RAX2: null, homozygous diploid, systematic mutation set PMID:11470404
- RCK1: null, homozygous diploid, systematic mutation set PMID:11470404
- RFM1: null, homozygous diploid, systematic mutation set PMID:11470404
- RGD1: null, homozygous diploid, systematic mutation set PMID:11470404
- RGD3: null, homozygous diploid, systematic mutation set PMID:11470404
- RGI2: null, homozygous diploid, systematic mutation set PMID:11470404
- ROG1: null, homozygous diploid, systematic mutation set PMID:11470404
- RRT12: null, homozygous diploid, systematic mutation set PMID:11470404
- RRT5: null, homozygous diploid, systematic mutation set PMID:11470404
- RRT7 (Rrt7p): null, homozygous diploid, systematic mutation set PMID:11470404
- RXT3: null, homozygous diploid, systematic mutation set PMID:11470404
- SDP1: null, homozygous diploid, systematic mutation set PMID:11470404
- SET1: null, homozygous diploid, systematic mutation set PMID:11470404
- SET4: null, homozygous diploid, systematic mutation set PMID:11470404
- SLZ1: null, homozygous diploid, systematic mutation set PMID:11470404
- SMN1: null, homozygous diploid, systematic mutation set PMID:11470404
- SPO16: null, homozygous diploid, systematic mutation set PMID:11470404
- SPO23: null, homozygous diploid, systematic mutation set PMID:11470404
- SPR2: null, homozygous diploid, systematic mutation set PMID:11470404
- SPR28: null, homozygous diploid, systematic mutation set PMID:11470404
- SPR6: null, homozygous diploid, systematic mutation set PMID:11470404
- SPS18: null, homozygous diploid, systematic mutation set PMID:11470404
- SPS22: null, homozygous diploid, systematic mutation set PMID:11470404
- SRC1: null, homozygous diploid, systematic mutation set PMID:11470404
- SRL4: null, homozygous diploid, systematic mutation set PMID:11470404
- SRX1: null, homozygous diploid, systematic mutation set PMID:11470404
- SSM4: null, homozygous diploid, systematic mutation set PMID:11470404
- SWC5: null, homozygous diploid, systematic mutation set PMID:11470404
- SWI4: unspecified, homozygous diploid PMID:6436497
- SWI5: unspecified, homozygous diploid PMID:6436497
- SWM1: null, homozygous diploid, systematic mutation set PMID:11470404
- SWT21: null, homozygous diploid, systematic mutation set PMID:11470404
- SYP1: null, homozygous diploid, systematic mutation set PMID:11470404
- TEP1: null, homozygous diploid, systematic mutation set PMID:11470404
- TGL3: null, homozygous diploid, systematic mutation set PMID:11470404
- THI74 (Thi74p): null, homozygous diploid, systematic mutation set PMID:11470404
- TMA64: null, homozygous diploid, systematic mutation set PMID:11470404
- TOS8: null, homozygous diploid, systematic mutation set PMID:11470404
- TPH3: null, homozygous diploid, systematic mutation set PMID:11470404
- TRS85: null, homozygous diploid, systematic mutation set PMID:11470404
- TVS1: null, homozygous diploid, systematic mutation set PMID:11470404
- TYW1: null, homozygous diploid, systematic mutation set PMID:11470404
- UBP1: null, homozygous diploid, systematic mutation set PMID:11470404
- UBR2 (putative ubiquitin-protein ligase UBR2): null, homozygous diploid, systematic mutation set PMID:11470404
- ULI1: null, homozygous diploid, systematic mutation set PMID:11470404
- VHS1: null, homozygous diploid, systematic mutation set PMID:11470404
- VID22: null, homozygous diploid, systematic mutation set PMID:11470404
- WHI5: null, homozygous diploid, systematic mutation set PMID:11470404
- YAP6: null, homozygous diploid, systematic mutation set PMID:11470404
- YBR134W: null, homozygous diploid, systematic mutation set PMID:11470404
- YBR144C: null, homozygous diploid, systematic mutation set PMID:11470404
- YBR184W: null, homozygous diploid, systematic mutation set PMID:11470404
- YBR232C: null, homozygous diploid, systematic mutation set PMID:11470404
- YCK3: null, homozygous diploid, systematic mutation set PMID:11470404
- YDL109C: null, homozygous diploid, systematic mutation set PMID:11470404
- YDL114W: null, homozygous diploid, systematic mutation set PMID:11470404
- YDL162C: null, homozygous diploid, systematic mutation set PMID:11470404
- YDL186W: null, homozygous diploid, systematic mutation set PMID:11470404
- YDR015C: null, homozygous diploid, systematic mutation set PMID:11470404
- YDR042C: null, homozygous diploid, systematic mutation set PMID:11470404
- YDR220C: null, homozygous diploid, systematic mutation set PMID:11470404
- YDR250C: null, homozygous diploid, systematic mutation set PMID:11470404
- YDR491C: null, homozygous diploid, systematic mutation set PMID:11470404
- YEF1: null, homozygous diploid, systematic mutation set PMID:11470404
- YEL023C (uncharacterized protein): null, homozygous diploid, systematic mutation set PMID:11470404
- YER076C: null, homozygous diploid, systematic mutation set PMID:11470404
- YER084W (uncharacterized protein): null, homozygous diploid, systematic mutation set PMID:11470404
- YFL012W: null, homozygous diploid, systematic mutation set PMID:11470404
- YFL040W: null, homozygous diploid, systematic mutation set PMID:11470404
- YFR018C: null, homozygous diploid, systematic mutation set PMID:11470404
- YGL081W: null, homozygous diploid, systematic mutation set PMID:11470404
- YGL138C (uncharacterized protein): null, homozygous diploid, systematic mutation set PMID:11470404
- YGL230C: null, homozygous diploid, systematic mutation set PMID:11470404
- YGR016W: null, homozygous diploid, systematic mutation set PMID:11470404
- YGR111W: null, homozygous diploid, systematic mutation set PMID:11470404
- YGR153W: null, homozygous diploid, systematic mutation set PMID:11470404
- YGR266W: null, homozygous diploid, systematic mutation set PMID:11470404
- YGR273C: null, homozygous diploid, systematic mutation set PMID:11470404
- YHL012W: null, homozygous diploid, systematic mutation set PMID:11470404
- YIL055C: null, homozygous diploid, systematic mutation set PMID:11470404
- YJL043W: null, homozygous diploid, systematic mutation set PMID:11470404
- YJR037W: null, homozygous diploid, systematic mutation set PMID:11470404
- YKL107W: null, homozygous diploid, systematic mutation set PMID:11470404
- YKL147C: null, homozygous diploid, systematic mutation set PMID:11470404
- YKR005C: null, homozygous diploid, systematic mutation set PMID:11470404
- YKR015C: null, homozygous diploid, systematic mutation set PMID:11470404
- YKR073C: null, homozygous diploid, systematic mutation set PMID:11470404
- YLH47: null, homozygous diploid, systematic mutation set PMID:11470404
- YLL054C (uncharacterized protein): null, homozygous diploid, systematic mutation set PMID:11470404
- YLL059C: null, homozygous diploid, systematic mutation set PMID:11470404
- YLR012C: null, homozygous diploid, systematic mutation set PMID:11470404
- YLR030W: null, homozygous diploid, systematic mutation set PMID:11470404
- YLR031W: null, homozygous diploid, systematic mutation set PMID:11470404
- YLR123C: null, homozygous diploid, systematic mutation set PMID:11470404
- YLR124W: null, homozygous diploid, systematic mutation set PMID:11470404
- YLR282C: null, homozygous diploid, systematic mutation set PMID:11470404
- YLR402W: null, homozygous diploid, systematic mutation set PMID:11470404
- YLR415C: null, homozygous diploid, systematic mutation set PMID:11470404
- YML053C: null, homozygous diploid, systematic mutation set PMID:11470404
- YML083C: null, homozygous diploid, systematic mutation set PMID:11470404
- YML090W: null, homozygous diploid, systematic mutation set PMID:11470404
- YML119W: null, homozygous diploid, systematic mutation set PMID:11470404
- YMR082C: null, homozygous diploid, systematic mutation set PMID:11470404
- YMR114C: null, homozygous diploid, systematic mutation set PMID:11470404
- YMR262W: null, homozygous diploid, systematic mutation set PMID:11470404
- YNK1: null, classical genetics PMID:8392963
- YNL013C: null, homozygous diploid, systematic mutation set PMID:11470404
- YNL092W (S-adenosylmethionine-dependent methyltransferase): null, homozygous diploid, systematic mutation set PMID:11470404
- YNL095C: null, homozygous diploid, systematic mutation set PMID:11470404
- YNL203C: null, homozygous diploid, systematic mutation set PMID:11470404
- YNL205C: null, homozygous diploid, systematic mutation set PMID:11470404
- YNL320W: null, homozygous diploid, systematic mutation set PMID:11470404
- YOL024W: null, homozygous diploid, systematic mutation set PMID:11470404
- YOL131W: null, homozygous diploid, systematic mutation set PMID:11470404
- YOR186W: null, homozygous diploid, systematic mutation set PMID:11470404
- YOR338W: null, homozygous diploid, systematic mutation set PMID:11470404
- YOR365C: null, homozygous diploid, systematic mutation set PMID:11470404
- YOR376W: null, homozygous diploid, systematic mutation set PMID:11470404
- YPL077C: null, homozygous diploid, systematic mutation set PMID:11470404
- YPL113C: null, homozygous diploid, systematic mutation set PMID:11470404
- YPR027C: null, homozygous diploid, systematic mutation set PMID:11470404
- YPR039W: null, homozygous diploid, systematic mutation set PMID:11470404
- YPR078C: null, homozygous diploid, systematic mutation set PMID:11470404
- YSP2: null, homozygous diploid, systematic mutation set PMID:11470404
- YSW1: null, homozygous diploid, systematic mutation set PMID:11470404
- YUH1: null, homozygous diploid, systematic mutation set PMID:11470404
- ZRG8: null, homozygous diploid, systematic mutation set PMID:11470404

Phenotype: sporulation: normal
The formation of ascospores, which are the products of meiosis.
